# clathrin-cargo adaptor activity

Organism: Xenopus laevis
Source: Gene Ontology annotations
Aspect: molecular function
Evidence codes: IEA electronic annotation

Bringing together a cargo protein with clathrin, responsible for the formation of endocytic vesicles.

Genes annotated directly: enables, IEA (9):
ap1s1.S, ap1s1.L, ap1s2.S, ap1s3.S, ap1s2.L, ap2s1.L, ap1s3.L, ap2a1.L, ap2a2.L

Identifier: GO:0035615
Synonyms: clathrin adaptor activity; clathrin-associated adaptor activity
Parent terms: is a cargo adaptor activity
